Compound: WAY-333883
Species: Homo sapiens
Database: Probes & Drugs

Targets (9):
- CYP2C19 (cytochrome P450 family 2 subfamily C member 19): biochemical pActivity 6.2
- CYP1A2 (cytochrome P450 family 1 subfamily A member 2): biochemical pActivity 5.0
- MAPK1 (mitogen-activated protein kinase 1): biochemical pActivity 4.4
- RORC (RAR related orphan receptor C): biochemical pActivity 4.58
- HTT (huntingtin): biochemical pActivity 4.45
- CYP2C9 (cytochrome P450 family 2 subfamily C member 9): biochemical pActivity 5.25
- TSHR (thyroid stimulating hormone receptor): biochemical pActivity 4.7
- CYP2D6 (cytochrome P450 family 2 subfamily D member 6 (gene/pseudogene)): biochemical pActivity 4.4
- CYP3A4 (cytochrome P450 family 3 subfamily A member 4): biochemical pActivity 4.75
